# Teebi hypertelorism syndrome 1

Organism: Rattus norvegicus
Source: Alliance of Genome Resources disease annotations
Evidence codes: IEA electronic annotation

A Teebi hypertelorism syndrome that has material basis in mutation in heterozygous mutation in the SPECC1L gene on chromosome 22q11.2 or heterozygous deletion at chromosome 22q11.2.

Associated genes (1):
- Specc1l (sperm antigen with calponin homology and coiled-coil domains 1-like): implicated via orthology, IEA based on SPECC1L (Hsa), Specc1l (Mmu)

Identifier: DOID:0080698
Synonyms: autosomal dominant Opitz syndrome (ADOS); BBB syndrome; chromosome 22q11.2 deletion syndrome, Opitz phenotype; GBBB2; G SYNDROME; Hypospadias-Dysphagia Syndrome
Parent terms: is a autosomal dominant disease; is a Teebi hypertelorism syndrome
